Organism: Macaca mulatta
Source: Gene Ontology annotations
Aspect: biological process
Evidence codes: IEA electronic annotation

Genes annotated directly: involved in, IEA (12):
- BMP10 (bone morphogenetic protein 10)
- MEF2A (myocyte enhancer factor 2A)
- ROCK1 (Rho associated coiled-coil containing protein kinase 1)
- EDN1 (endothelin 1)
- TWF1 (twinfilin actin binding protein 1)
- ADRA1A (adrenoceptor alpha 1A)
- HAND2 (heart and neural crest derivatives expressed 2)
- ADRA1B (adrenoceptor alpha 1B)
- SLC9A1 (solute carrier family 9 member A1)
- MTPN (myotrophin)
- IGF1 (insulin like growth factor 1)
- PDE9A (phosphodiesterase 9A)

Further genes annotated to more specific terms (1):
TRPC3

GO term: positive regulation of cardiac muscle hypertrophy
Any process that increases the rate, frequency or extent of the enlargement or overgrowth of all or part of the heart due to an increase in size (not length) of individual cardiac muscle fibers, without cell division.
Identifier: GO:0010613
Parent terms: is a regulation of cardiac muscle hypertrophy; is a positive regulation of muscle hypertrophy
Regulates: positively regulates cardiac muscle hypertrophy
Child terms with annotated genes: positive regulation of cell growth involved in cardiac muscle cell development (2); positive regulation of cardiac muscle hypertrophy in response to stress (1)
